# Breast_Weisz04_66genes_ERposERneg

Organism: Homo sapiens
Source: GeneSigDB
Tissue: Breast
Study organism: Human
Platform: Custom cDNA Array
Source paper: PMID 15254972, Table11

Table 1. Panel of estrogen-responsive genes whose expression profiles discriminate ER-positive and -negative breast cancer (BC) cell lines and tumor biopsies c Response to estrogen in human BC cells in vitro.  d (1) Cicatiello et al.  [2001] and Weisz et al.  [1999]; (2) Cicatiello Cicatiello L  Natoli G  Scafoglio C  Altucci L  Cancemi M  Facchiano A  Calogero R  Iazzetti G  De Bortoli M  Sfiligoi C  Sismondi

Genes (57):
- ERBB2 (erb-b2 receptor tyrosine kinase 2)
- MAD2L1 (mitotic arrest deficient 2 like 1)
- TAF9 (TATA-box binding protein associated factor 9)
- TPD52L1 (TPD52 like 1)
- FEN1 (flap structure-specific endonuclease 1)
- YARS1 (tyrosyl-tRNA synthetase 1)
- NTRK1 (neurotrophic receptor tyrosine kinase 1)
- BLVRB (biliverdin reductase B)
- TUBB (tubulin beta class I)
- RXRA (retinoid X receptor alpha)
- SLC39A6 (solute carrier family 39 member 6)
- PLEKHF2 (pleckstrin homology and FYVE domain containing 2)
- SNRPG (small nuclear ribonucleoprotein polypeptide G)
- MARS1 (methionyl-tRNA synthetase 1)
- XBP1 (X-box binding protein 1)
- ATP5MC3 (ATP synthase membrane subunit c locus 3)
- ACTN1 (actinin alpha 1)
- ATP9A (ATPase phospholipid transporting 9A)
- CYP2B6 (cytochrome P450 family 2 subfamily B member 6)
- HPN (hepsin)
- PFKP (phosphofructokinase, platelet)
- CCT5 (chaperonin containing TCP1 subunit 5)
- NHERF1 (NHERF family PDZ scaffold protein 1)
- ANXA9 (annexin A9)
- NOLC1 (nucleolar and coiled-body phosphoprotein 1)
- ACTG1 (actin gamma 1)
- HSPA8 (heat shock protein family A (Hsp70) member 8)
- ME1 (malic enzyme 1)
- VARS2 (valyl-tRNA synthetase 2, mitochondrial)
- CEACAM5 (CEA cell adhesion molecule 5)
- JUN (Jun proto-oncogene, AP-1 transcription factor subunit)
- DKC1 (dyskerin pseudouridine synthase 1)
- PMAIP1 (phorbol-12-myristate-13-acetate-induced protein 1)
- CLDN4 (claudin 4)
- MGP (matrix Gla protein)
- TFF3 (trefoil factor 3)
- NRP1 (neuropilin 1)
- RERG (RAS like estrogen regulated growth inhibitor)
- COX5A (cytochrome c oxidase subunit 5A)
- MRPL3 (mitochondrial ribosomal protein L3)
- SCNN1A (sodium channel epithelial 1 subunit alpha)
- FKBP4 (FKBP prolyl isomerase 4)
- TFF1 (trefoil factor 1)
- ADCY3 (adenylate cyclase 3)
- CKS2 (CDC28 protein kinase regulatory subunit 2)
- CCT4 (chaperonin containing TCP1 subunit 4)
- LDHA (lactate dehydrogenase A)
- LGALS1 (galectin 1)
- MUC1 (mucin 1, cell surface associated)
- MCM2 (minichromosome maintenance complex component 2)
- ABCG1 (ATP binding cassette subfamily G member 1)
- CD44 (CD44 molecule (IN blood group))
- STXBP1 (syntaxin binding protein 1)
- SLC25A5 (solute carrier family 25 member 5)
- GATA3 (GATA binding protein 3)
- IGFBP5 (insulin like growth factor binding protein 5)
- ERBB3 (erb-b2 receptor tyrosine kinase 3)
